Relations of Homo sapiens B4GALT1 in MSigDB transcription factor motif sets, through Pathway Commons

B4GALT1 has its expression controlled by CEBPB; GTF3A.